Organism: Mus musculus
Source: MSigDB 2026.2.Mm, Mammalian Phenotype Ontology

Members (9):
Lhx4 Slc4a4 Edn1 Col1a1 Muc5b Sod2 Tnfrsf1b Ednrb Wfdc2

Gene list: MP_ABNORMAL_BLOOD_GAS_LEVEL
anomaly in the amount of oxygen and carbon dioxide in the blood
Exact source: MP:0002329
